pyruvate dehydrogenase (acetyl-transferring) kinase activity
Xenopus laevis, Gene Ontology annotations

Catalysis of the reaction: ATP + L-seryl-[pyruvate dehydrogenase E1 alpha subunit] = ADP + H+ + O-phospho-L-seryl-[pyruvate dehydrogenase E1 alpha subunit].

Identifier: GO:0004740
Parent terms: is a protein serine/threonine kinase activity
Aspect: molecular function
Evidence codes: IEA electronic annotation

Genes annotated directly (2):
- pdk4.S (pyruvate dehydrogenase kinase 4 S homeolog): enables, IEA
- pdk4.L (pyruvate dehydrogenase kinase 4 L homeolog): enables, IEA
